Organism: Homo sapiens
Source: Enrichr library lncHUB lncRNA Co-Expression
Set type: genes whose expression correlates most with the named gene across public RNA-seq samples
Resource: https://amp.pharm.mssm.edu/lnchub/

Genes (100):
- VIPR2 (vasoactive intestinal peptide receptor 2)
- FCHSD2 (FCH and double SH3 domains 2)
- OPHN1 (oligophrenin 1)
- CRB1 (crumbs cell polarity complex component 1)
- FGF12 (fibroblast growth factor 12)
- RAP2A (RAP2A, member of RAS oncogene family)
- DENND5A (DENN domain containing 5A)
- MTCL3 (MTCL family member 3)
- ASIC4 (acid sensing ion channel subunit family member 4)
- BEST3 (bestrophin 3)
- GRID2 (glutamate ionotropic receptor delta type subunit 2)
- GALNT13 (polypeptide N-acetylgalactosaminyltransferase 13)
- DRP2 (dystrophin related protein 2)
- MARCKS (myristoylated alanine rich protein kinase C substrate)
- PCDHGA10 (protocadherin gamma subfamily A, 10)
- ZDHHC22 (zDHHC palmitoyltransferase 22)
- PHYHIPL (phytanoyl-CoA 2-hydroxylase interacting protein like)
- RND2 (Rho family GTPase 2)
- CADM2 (cell adhesion molecule 2)
- DLL3 (delta like canonical Notch ligand 3)
- APC2 (APC regulator of Wnt signaling pathway 2)
- GSG1L (GSG1 like)
- SLC25A26 (solute carrier family 25 member 26)
- LRIG1 (leucine rich repeats and immunoglobulin like domains 1)
- NCAM1 (neural cell adhesion molecule 1)
- TRIM9 (tripartite motif containing 9)
- LUZP2 (leucine zipper protein 2)
- KIF21B (kinesin family member 21B)
- TCF12 (transcription factor 12)
- LSAMP (limbic system associated membrane protein)
- GRIA4 (glutamate ionotropic receptor AMPA type subunit 4)
- NLGN2 (neuroligin 2)
- THRA (thyroid hormone receptor alpha)
- TMEM100 (transmembrane protein 100)
- CDH20 (cadherin 20)
- NOVA1 (NOVA alternative splicing regulator 1)
- QKI (QKI, KH domain containing RNA binding)
- GDAP1L1 (ganglioside induced differentiation associated protein 1 like 1)
- PHACTR3 (phosphatase and actin regulator 3)
- CLASP2 (cytoplasmic linker associated protein 2)
- OLIG1 (oligodendrocyte transcription factor 1)
- TNR (tenascin R)
- EPHB1 (EPH receptor B1)
- KCTD4 (potassium channel tetramerization domain containing 4)
- MAPT (microtubule associated protein tau)
- OLIG2 (oligodendrocyte transcription factor 2)
- PCDH15 (protocadherin related 15)
- MTSS2 (MTSS I-BAR domain containing 2)
- NIM1K (NIM1 serine/threonine protein kinase)
- SCD5 (stearoyl-CoA desaturase 5)
- CACNG7 (calcium voltage-gated channel auxiliary subunit gamma 7)
- FXYD6 (FXYD domain containing ion transport regulator 6)
- DNER (delta/notch like EGF repeat containing)
- CSMD3 (CUB and Sushi multiple domains 3)
- LRRTM2 (leucine rich repeat transmembrane neuronal 2)
- FYN (FYN proto-oncogene, Src family tyrosine kinase)
- GPR173 (G protein-coupled receptor 173)
- SCN3A (sodium voltage-gated channel alpha subunit 3)
- GRIK2 (glutamate ionotropic receptor kainate type subunit 2)
- FAM13C (family with sequence similarity 13 member C)
- SCN1A (sodium voltage-gated channel alpha subunit 1)
- GRIK4 (glutamate ionotropic receptor kainate type subunit 4)
- DNAJC18 (DnaJ heat shock protein family (Hsp40) member C18)
- FAM110B (family with sequence similarity 110 member B)
- MEGF11 (multiple EGF like domains 11)
- SCG3 (secretogranin III)
- GPM6B (glycoprotein M6B)
- GPM6A (glycoprotein M6A)
- PCDHGA12 (protocadherin gamma subfamily A, 12)
- MYO16 (myosin XVI)
- KLRC3 (killer cell lectin like receptor C3)
- NEU4 (neuraminidase 4)
- PID1 (phosphotyrosine interaction domain containing 1)
- ATAT1 (alpha tubulin acetyltransferase 1)
- DSCAM (DS cell adhesion molecule)
- DISP3 (dispatched RND transporter family member 3)
- SHISA7 (shisa family member 7)
- MIR9-1HG (MIR9-1 host gene)
- RFTN2 (raftlin family member 2)
- NRCAM (neuronal cell adhesion molecule)
- UST (uronyl 2-sulfotransferase)
- RHBDL3 (rhomboid like 3)
- CTTNBP2 (cortactin binding protein 2)
- GRIA3 (glutamate ionotropic receptor AMPA type subunit 3)
- DSCAML1 (DS cell adhesion molecule like 1)
- DGKB (diacylglycerol kinase beta)
- SMOC1 (SPARC related modular calcium binding 1)
- SEPTIN3 (septin 3)
- ADAM22 (ADAM metallopeptidase domain 22)
- LHFPL3 (LHFPL tetraspan subfamily member 3)
- BRINP2 (BMP/retinoic acid inducible neural specific 2)
- SOX6 (SRY-box transcription factor 6)
- BCAN (brevican)
- SOX8 (SRY-box transcription factor 8)
- SHD (Src homology 2 domain containing transforming protein D)
- ADGRL3 (adhesion G protein-coupled receptor L3)
- MAP2 (microtubule associated protein 2)
- ZNF488 (zinc finger protein 488)
- CDH10 (cadherin 10)
- FAM181B (family with sequence similarity 181 member B)

Gene set: LINC00689
